# PCWH syndrome

Organism: Xenopus tropicalis
Source: Alliance of Genome Resources disease annotations
Evidence codes: IEA electronic annotation

A syndrome that is characterized by the association of the features of Waardenburg-Shah syndrome (sensorineural hearing loss, pigmentary abnormalities and Hirschsprung disease; see this term) with neurological features, including: neonatal hypotonia, intellectual deficit (of variable severity), nystagmus, progressive spasticity, ataxia and epilepsy, and has material basis in heterozygous mutation in the SRY-box 10 (SOX10) gene on chromosome 22q13.

Associated genes (2):
- sox10 (SRY-box 10): implicated via orthology, IEA based on SOX10 (Hsa); IEA based on SOX10 (Hsa), Sox10 (Mmu)
- mpz (myelin protein zero): implicated via orthology, IEA based on Mpz (Mmu)

Identifier: DOID:0090111
Synonyms: neurologic Waardenburg-Shah syndrome; PCWH; Peripheral demyelinating neuropathy-central dysmyelinating leukodystrophy-Hirschsprung disease-Waardenburg syndrome; Peripheral Demyelinating Neuropathy, Central Dysmyelination, Waardenburg Syndrome, and Hirschsprung Disease; Waardenburg-Shah syndrome, neurologic variant
Parent terms: is a Hirschsprung's disease; is a polyneuropathy; is a Nervous System Heredodegenerative Disorders; is a Waardenburg syndrome
